Organism: Aspergillus nidulans FGSC A4
Source: Gene Ontology annotations
Aspect: biological process
Evidence codes: IBA biological aspect of ancestor

Genes annotated directly (1):
- qutG: involved in, IBA

Further genes annotated to more specific terms (2):
ANIA_05985, ANIA_07625

GO term: inositol metabolic process
The chemical reactions and pathways involving inositol, 1,2,3,4,5,6-cyclohexanehexol, a growth factor for animals and microorganisms.
Identifier: GO:0006020
Synonyms: inositol metabolism; vitamin Bh metabolic process; vitamin Bh metabolism
Parent terms: is a polyol metabolic process
Child terms with annotated genes: inositol biosynthetic process (1); inositol catabolic process (1)
